Organism: Homo sapiens
Source: Harmonizome dataset PFOCR Pathway Figure Associations 2024
Set type: pathway
Association: protein-pathway associations extracted from figures in published literature
Measurement: association by literature curation

Genes (9):
ATP6V1D, CDK2, FOXO3, INS, RHOA, SKP2, TRADD, TSC1, TSC2

Set: PMC10942021__F9
Crosstalk between mTOR and AMPK (Pathway Figure Optical Character Recognition, )
Study: PMC10942021
Link: https://pfocr.wikipathways.org/figures/PMC10942021__F9.html
